ZDHHC19 (Homo sapiens): relations recorded in curated interaction databases

ZDHHC19 interacts with ALDH1A1 (BioGRID) [PMID 33961781]; CALML3 (BioGRID) [PMID 33961781]; CALML5 (BioGRID) [PMID 33961781]; CBR1 (BioGRID) [PMID 33961781]; CDSN (BioGRID) [PMID 33961781]; CPNE7 (IntAct/BioGRID) [PMID 28514442]; CRYAB (BioGRID) [PMID 33961781]; DMKN (BioGRID) [PMID 33961781]; DSC1 (BioGRID) [PMID 33961781]; DSC2 (BioGRID) [PMID 33961781]; DSC3 (BioGRID) [PMID 33961781]; DSG1 (BioGRID) [PMID 33961781]; ECM1 (BioGRID) [PMID 33961781]; FLG (BioGRID) [PMID 33961781]; HBB (BioGRID) [PMID 33961781]; HTT (IntAct) [PMID 32814053]; IVL (BioGRID) [PMID 33961781]; JUP (BioGRID) [PMID 33961781]; KLK5 (BioGRID) [PMID 33961781]; KLK7 (BioGRID) [PMID 33961781]; KPRP (BioGRID) [PMID 33961781]; LGALS7 (BioGRID) [PMID 33961781]; LGALS7B (BioGRID) [PMID 33961781]; LORICRIN (BioGRID) [PMID 33961781]; NAGK (BioGRID) [PMID 33961781].
ZDHHC19 interacts with NCCRP1 (BioGRID) [PMID 33961781]; OSMR (BioGRID) [PMID 33961781]; PIGR (BioGRID) [PMID 33961781]; PITHD1 (BioGRID) [PMID 33961781]; PKP1 (BioGRID) [PMID 33961781]; POF1B (BioGRID) [PMID 33961781]; QSOX1 (BioGRID) [PMID 33961781]; RAB5A (BioGRID) [PMID 33961781]; SBSN (BioGRID) [PMID 33961781]; SCGB2A1 (BioGRID) [PMID 33961781]; SERPINA12 (BioGRID) [PMID 33961781]; SERPINB13 (BioGRID) [PMID 33961781]; SERPINB2 (BioGRID) [PMID 33961781]; SERPINB7 (BioGRID) [PMID 33961781]; STAT3 (IntAct) [PMID 31462771]; TGM3 (BioGRID) [PMID 33961781]; TYMP (BioGRID) [PMID 33961781]; YOD1 (BioGRID) [PMID 33961781]; ZG16B (BioGRID) [PMID 33961781].